Organism: Rattus norvegicus
Source: Rat Genome Database disease ontology annotations
Evidence codes: ISO sequence orthology

Genes annotated directly (1):
- Ptpn14 (protein tyrosine phosphatase, non-receptor type 14): ISO from OMIM; ISO from ClinVar PMID:25741868

Disease: Choanal Atresia and Lymphedema
Identifier: DOID:9007154
Synonyms: LYMPHEDEMA-POSTERIOR CHOANAL ATRESIA SYNDROME; PTPN14-RELATED CONDITION
Parent terms: is a lymphedema; is a choanal atresia
